2,4-dienoyl-CoA reductase (NADPH) activity
Candida dubliniensis CD36, Gene Ontology annotations

Catalysis of the reactions: a 4,5-saturated-(2E)-enoyl-CoA + NADP+ = a (2E,4E)-dienoyl-CoA + H+ + NADPH, and a (2E,4Z)-dienoyl-CoA + H+ + NADPH = a 4,5-saturated-(2E)-enoyl-CoA + NADP+.

Identifier: GO:0008670
Parent terms: is a oxidoreductase activity, acting on the CH-CH group of donors, NAD or NADP as acceptor
Aspect: molecular function
Evidence codes: IEA electronic annotation

Genes annotated directly (1):
- CD36_02120 (uncharacterized protein): enables, IEA
